microcin transport
Escherichia coli K-12, Gene Ontology annotations

The directed movement of microcin, a class of glycine-rich, bactericidal peptides (antibiotics) produced by some enteric bacteria, into, out of or within a cell, or between cells, by means of some agent such as a transporter or pore.

Identifier: GO:0042884
Parent terms: is a nitrogen compound transport
Child terms with annotated genes: microcin B17 transport (1)
Aspect: biological process
Evidence codes: EXP inferred from experiment; IBA biological aspect of ancestor; IDA direct assay; IMP mutant phenotype

Genes annotated directly (7):
- fiu (Fe catecholate outer membrane transporter Fiu): acts upstream of or within, IMP PMID:15980406
- sbmA (peptide antibiotic/peptide nucleic acid transporter): acts upstream of or within, EXP PMID:7768835; IMP PMID:7768835
- yejA (oligopeptide ABC transporter periplasmic binding protein YejA): acts upstream of or within, IMP PMID:17873039 | involved in, IDA PMID:17873039; IBA
- yejB (putative oligopeptide ABC transporter membrane subunit YejB): acts upstream of or within, IMP PMID:17873039 | involved in, IDA PMID:17873039; IBA
- yejE (putative oligopeptide ABC transporter membrane subunit YejE): acts upstream of or within, IMP PMID:17873039 | involved in, IDA PMID:17873039; IBA
- yejF (oligopeptide ABC transporter ATP binding subunit YejF): acts upstream of or within, IMP PMID:17873039 | involved in, IDA PMID:17873039
- yojI (ABC transporter family protein/microcin J25 efflux protein): acts upstream of or within, IMP PMID:15866933

Complexes and other annotated entities (1):
- Peptide ABC transporter complex: involved in, IDA PMID:17873039
